Zinc fingers C2HC-type
Homo sapiens, HGNC gene groups

Identifier: HGNC group 66
Parent terms: subgroup of Zinc fingers
Child terms with annotated genes: Zinc fingers LYAR C2HC-type (LYAR) (1); Zinc fingers ZNF750 C2HC-type (2); Zinc fingers C2HC NEMO-type (3); Zinc fingers ZC2HC1-type (5); Zinc fingers MYST C2HC-type (5); Zinc fingers Nanos C2HC-type (3); Zinc fingers FOG C2HC-type (2)

Zinc fingers LYAR C2HC-type (LYAR) (1):
- LYAR (Ly1 antibody reactive)

Zinc fingers ZNF750 C2HC-type (2):
PRR35 ZNF750

Zinc fingers C2HC NEMO-type (3):
- IKBKG (inhibitor of nuclear factor kappa B kinase regulatory subunit gamma)
- OPTN (optineurin)
- TNIP2 (TNFAIP3 interacting protein 2)

Zinc fingers ZC2HC1-type (5):
ZC2HC1A, ZC2HC1B, ZC2HC1C, ZNF474, ZNF475

Zinc fingers MYST C2HC-type (5):
KAT5, KAT6A, KAT6B, KAT7, KAT8

Zinc fingers Nanos C2HC-type (3):
NANOS1 NANOS2 NANOS3

Zinc fingers FOG C2HC-type (2):
ZFPM2 ZFPM1
